# PMC8329233-41598 2021 95122 MOESM10 ESM.xlsx-Macula - Late VS Normal-Macula Late AMD VS Normal Up-Regulated Genes Retained For Pathway Analysis

Organism: Homo sapiens
Source: Enrichr library Rummagene signatures
Set type: gene sets mined from supplementary tables of open-access papers
Resource: https://rummagene.com/

Labelled up (1900):
EXOC3L1 GPR4 UGT3A2 GPRC5C ARHGEF15 GALM ABCA8 IL18R1 RUNX1 RAET1E TSPAN10 PMM2 CCR7 IRS4 ADTRP P4HA3 ANXA2R UGT2B17 TESPA1 SOX1 AOC1 FOXD2 ARL11 GHR NFATC1
GAS2L3 TNFRSF11A CXCL5 PHOX2B FLRT2 TGFB3 GMIP IL7 KCNMB1 WEE1 ARHGAP25 ENG TNNC1 USP53 MS4A4A GMFG DTL EMCN SAT1 HLA-DQA2 IL13RA2 TRAF3IP3 ITGB3 PCDH12 TNN
PHLDB2 INPP5D MGST2 PIK3CD EXOC3L2 SLC25A43 SLC30A2 GBP1 STING1 LMNTD1 HLA-DMB ELL PLIN4 CLDN20 CCR4 TRAM2 LILRA3 FGF2 POSTN FCRL5 GALNT5 EVA1A ARPC5 APOD GYPB
MDK KCTD4 RHOJ MYRF TCAP BST2 CRYGN CDH5 EFNB1 NID1 CENPA MILR1 COL6A2 POU3F4 CEACAM7 PSMB9 SOCS1 OSM ASPG ERCC6L C1RL FGL2 F13A1 GPC4 S1PR4
PLP2 IL33R ICOS FMO5 DOCK6 BEST1 ESR1 PAQR7 PLEKHH2 SLC22A8 ADAMTS7 FOXC1 H1-5 HMOX1 CILP FERMT3 NEK6 LY6E GPR17 FHIT ITPKB CPNE8 SLC7A7 TSPO2 TLR3
ITGAM LIMD1 MARCO RASSF5 EHBP1L1 BID MX2 P2RY10 PLIN3 CPED1 ERVFRD-1 CCL5 DEPDC1B FUCA2 CREB3L2 SULT1A4 ARHGAP20 SERPING1 SP110 CLEC14A THEMIS PYCARD ZFP36L2 TSLP FKBP10
ESRP1 RASEF MATN3 PTPRB MOB3C TAGAP RGS18 RNASE1 CHRNA1 STEAP3 MUC16 CDK15 GYPA STEAP2 CARD10 SERPINH1 SGCG TBXAS1 DKK2 PKP2 CXCL13 ANKUB1 SLC9A3 OR7C2 CD8A
C5AR2 CEACAM5 TMEM63A SLC1A5 ACE2 FOXD3 IGFBP4 CDC20 CILP2 LGALS9C ABCA1 ANXA9 C4B_2 F10 GJD3 MEOX2 PPP1R18 CYSLTR1 CTSG AOC3 IRF4 TFPI FPR1 GSTA2 SERPINF1
ACTA1 MICA RAB32 FKBP5 ADM CLEC3B SNCAIP STARD8 IL1RN LIPC LMX1A DEPDC1 PPBP SULT1A1 TK1 IL17RD CLEC10A PLIN2 CCL3L3 GPR141 EFHD1 KLHDC7A ELL2 CR1L PDLIM2
NTF3 FLVCR2 ISG15 MYH2 TYROBP INSC TEAD4 SPI1 FCRL3 ENPP2 VIT CXCL3 PLXNC1 CNOT12 BIRC5 AREG VCAM1 MR1 GSX2 MCOLN3 SLC6A12 ERG KRT18 GJA5 BMP8A
RAC2 ZNF703 F11 EFNA1 HPDL IRF8 KANK2 EREG IL17RA HAS2 MCEMP1 FCRL1 LMO7 KYNU RSPO3 CXCL9 CCR2 IGFBP3 LEPROT MASP1 MYL10 TNFRSF10C PADI4 OR51E2 PLA1A
BCL2A1 FGR TMEM140 TRIM47 VMP1 PRRG3 ESPL1 KLRB1 CCL18 XBP1 SNX20 CYBA AHNAK PIR CREB3L1 SLC9A9 BMP5 SLFN5 HAAO YAP1 RHAG TNS3 MEFV TNFRSF10B LAIR1
CCRL2 PTGFRN TNFRSF1B SRPX C2CD4A H2BC11 ADH1A NPC2 PCDH18 CCL2 TLR1 CCL3 IL10RB CD1D ST8SIA4 GABRE NLRC3 FRRS1 SOX7 TNFRSF10D SLC2A12 MYOC KIF20A SIX1 NOD1
ZYX SCML4 CCL20 IL18RAP LILRB5 GSTA5 TPSAB1 PLLP MBOAT1 PDK4 COL14A1 CYYR1 BMX CEACAM4 CALU NEURL1B MCOLN2 DLC1 TREM1 TNFSF15 GYPE PLOD3 LPP HOXB2 S1PR5
NCF1C LTBR CD79A TOR4A SLC14A2 CD79B RASIP1 DRAM1 LILRA5 IGF2 CDKN2A MSC MYD88 KLHL6 GIMAP7 SLC45A2 CA4 HSD3B7 SEMA3G C8orf44-SGK3 PSTPIP2 PLA2G4A ARHGAP9 RHOD NRROS
GSTA1 HIP1 CD82 STOM VAV1 SFT2D2 FLI1 LPL LST1 FCGR2A ADPRHL1 HOXB6 CAT FOXQ1 GSDMD TCIRG1 TUBB6 CPZ CD300LB CLDN23 SWAP70 PAX3 HAND2 KRT15 B3GNT5
MME TLR4 PHACTR2 TIE1 CTSS NGF MTNR1A IGFBP6 PARVG MLANA CHRD MFAP5 PSG6 ASPA C5AR1 GLI2 CTSH BDKRB2 SELP SCUBE1 IL10RA CHSY3 IL4I1 ADH1B NFAM1
EXO1 GPX7 IGFBP5 PSMB8 ANPEP DLL4 TNNI1 CD96 ANXA2P2 GJB1 CDKN1C MT2A TRIM14 APOBEC3G SCN4A IQGAP1 PARVA MELK NOD2 IQGAP3 TOP2A SLFN11 LILRA4 RILPL2 COMP
BMP8B CFH SOD3 GIPC2 IRF1 MT1X FES LRRC15 PSG9 POLQ OAS2 SBNO2 CLDN11 LIMD2 TMPRSS2 ASPM TNNT3 PLIN5 GMPR TRIM56 CSF2RB UBE2U GRHL3 CAPN6 RCAN1
TPD52L1 HMGCS2 AOAH MPEG1 KCNQ1 ANO6 IFITM1 PTX3 RAB7B SPSB1 TMEM51 IHH COL1A1 FBLN5 ADRB3 TAGLN FUT7 SCARF2 PF4V1 FABP5 AK3 FGD5 TMEM88 CHEK2 PARP14
CCKAR TNXA SOD2 EDNRB CCL4L1 ATP2A3 PRKCH TMEM176A PECAM1 DPYD TACC1 SFRP2 TM4SF1 P2RY13 ECSCR ENTHD1 SEC24D CTDSPL TLE2 ISLR PLD1 CD302 LAP3 EXPH5 ECM2
CKM GPR88 TPBG SMOC1 CCDC71L MS4A2 GATA6 TMPRSS13 MMP3 WTIP SYK GABRP CTSO ATP11C FAM124B SIGLEC16 ATP6V0E1 ABTB2 DHRS3 DSE UGT8 COL8A2 ANLN ARHGEF38 HBA1
SCUBE2 PRPS2 PTK2B F2RL3 IGFBP2 ARHGEF6 ITGA1 EGFL7 HOXB4 PTGES RGS2 MNDA S100A3 EFNA4 EVI2B PROK2 ADAP2 STEAP4 TYR TICRR CXCL2 SHCBP1 FOLR1 ARHGAP6 DAPP1
NEB CD180 TMEM119 P2RY6 LRP1 SLC22A3 RGS5 NPL TXNDC5 EHD2 LDLRAD3 EMP2 SPPL2A FCER1A S1PR3 DOCK11 CNTF EPHB4 PLCB2 ZFP36 CD59 ANGPTL2 MYL11 ARHGDIB RRM2
ELF4 OSR1 TMEM98 SP140L PDZRN4 GNG11 GPSM3 LRAT ATP10A TNF BAZ1A OAS1 H3C13 DCT FRMD8 MMRN1 VCAN SPINT1 SYTL4 SGCA SIPA1 TPM4 SH3PXD2B DTX3L PIM1
RIPK3 KLF1 CFLAR PTGER4 APOBEC3D FCGRT CCL4L2 F11R HBD SLC39A14 AZGP1 PIK3CG RAB20 ABCB1 IL6R NR2F2 SOX10 HSPG2 SELENBP1 GCNT4 WNT2 DOCK5 SPON2 FLT4 IMPA2
GBP2 DRP2 PLAUR LGALS9 BNC1 LITAF SMAD3 ACKR3 HLA-DQA1 GCSAM TNFAIP8 FABP5P3 ALDH1A1 MVP CLEC1A FCGR2C SMYD1 MYO1C FOXM1 PID1 FMO1 CALCR C1R SPATC1 SPR
KIAA0040 CD44 CD53 ACTBL2 LTBP1 MAN2A1 MSX1 SLC22A16 KDELR3 PIK3R6 MYO1F LRRK1 GSC PPM1M GAPT CYP1B1 S100A11 SLC7A8 ALOX5AP PLAT ESM1 TRIM38 STRA6 IKBKE CDH11
TIMD4 ALDH1A2 GRAP2 GFI1B KCNE1 PTGIR CYP4X1 IFNGR2 HAL HAPLN1 SLC26A4 HOXA1 COL6A1 RHBDF2 GLIS3 CDK6 EBI3 TNNI2 FUCA1 BCL3 PI15 FMOD EDA2R NPNT SOCS2
GPR171 FBLIM1 NAMPT SLC6A4 PSMB10 ANO1 RAP2B LRP5 SNX33 KLHDC7B LRRC25 MS4A7 FGD3 EDA LAMB2 RBMS3 COL27A1 MYH6 GZMA PBK NCKAP1L SIX2 CLMP CFB SLAMF1
E2F8 RAB44 TNFRSF8 CTSC THBS1 ADAMDEC1 HOXB3 ITGA9 SLC38A11 IL12RB1 CTSL CD163 BOC FKBP7 USP18 MLIP ID3 SYNPO2 STAB1 PDGFRA HLX DES CD248 PDCD1LG2 SLAMF6
SDR42E1 GLT8D2 C4A SUCLG2 GIMAP1 RUNX3 TMEM125 PTCRA THEMIS2 CEBPD LEF1 ICAM2 ALDH1L2 C2 OCLN CASP8 IL1B PPFIBP2 SDC2 TPSB2 TAMALIN KLHL40 GNA14 RNF125 CALD1
LAMC2 GALNT12 PRRG4 ALLC RTP4 UBL4B TACSTD2 RAD51 CDC25C PRR5L LAPTM4A CXCL10 PDZK1IP1 ART4 TMEM39A LAT2 ANXA2 PLIN1 C1QB MALL CCL23 GLIPR1 GNG10 KLF2 GALNT6
BRCA2 PTAFR HBB CCNB2 AGTRAP FLNB SULT1A2 KLK6 FCN2 IER5L PSG7 DGAT2 HLA-DMA MEOX1 TIMP4 FILIP1 XIRP1 HCST PLA2G2C BTK PTPN6 IL1RAP RHOG KCNK5 MYO1E
DPPA4 CAV3 CLDN19 RSPO1 SH3RF3 ASCL2 CSPG4 TGFBR3 A4GALT SH3BP4 KCNS3 FIBIN STK38 HRH2 FOLR2 ANGPTL4 SLC16A10 CCNO VAT1 MTHFD2 CD74 AOX1 SMAD6 ARHGAP18 SCUBE3
SH3BGRL EVA1B TMEM154 RAB13 GIMAP8 FAM167B TMCC3 TREML2 RAMP2 PARD3B MACC1 COL16A1 CD33 PTTG1IP TSHR SLC16A5 PTPN7 TGFB1 BATF3 CR1 FN1 ZC3HAV1L ITK TNFSF14 IL11
SYTL3 SCAMP2 PITX2 TMEM100 LY96 CD14 MMP19 ADAMTS2 OLFM4 ERMN CD36 SNAI2 TRIM63 MAN1A1 CALCA LSP1 FCRL6 MSX2 BGN BNC2 HLA-DQB1 C1QC WWTR1 HPGDS CD8B
C1QA UBA7 SECTM1 CARHSP1 CRYBB1 FBLN1 CHPT1 UNC93B1 CLIC1 MAG GJC3 SERPINA1 DAAM2 AEBP1 KLRD1 ADAMTS9 MST1R CD3G TMEM200B MAP7D3 FSTL1 OR51E1 ULBP2 FOLR3 S100Z
BRDT GMDS SIGLEC6 ADIPOQ ANXA5 DACT1 SHC1 S100A9 APOBR IL12RB2 C4B RAET1G BCL6B OSCAR KIF7 WNK4 SLCO2A1 CFHR3 ACP3 NUPR1 ALCAM CCL3L1 LIMS2 IFIH1 PLEKHG2
MYH7 TMC6 FMO3 MARVELD3 CYTH4 KLF10 MS4A1 HPD CIDEB CD300A LPAR5 PRKY WASF2 GJB6 FCGBP H2BC13 SNAP23 PLSCR4 ASB9 CCR5 RCC1 IL27RA LMX1B FCGR2B LPAR1
B3GNT9 NCAPG PLEK CD8B2 PTGER2 SLC12A4 EMP3 DLX5 ERBB3 EFEMP1 SUSD2 HTR2B PPFIBP1 MERTK TMEM150B MYBPH TBX18 CA12 TWIST1 NMI PENK ASGR2 PLAC8 STAT5A ZNF366
FGFBP1 FAM110C IL20RB GXYLT2 H2BC5 MAF SMO ST14 NME8 LRRC32 FOSL2 GPR65 SLC2A9 ADAMTSL4 PSTPIP1 OASL CD40LG COL5A2 CYBRD1 THPO GCNT1 PIEZO2 ENPEP BMPER RUNX2
CCL8 UGT2B15 PPP1R14A CLEC2D TPP1 PRX CEMIP EYA1 C1S CYP26B1 ANTXR2 TSPAN4 SLC25A30 SERPINF2 CD34 TAX1BP3 SMOC2 FCN1 RCSD1 PTGS2 MYOCD TSKU DCHS1 SLC25A48 SUSD5
CMTM7 RSAD2 TRIM10 BMP1 MYBPC1 CSTA SUCNR1 CCDC8 ALDH1A3 SERINC2 SPINK5 PLN TRIM21 BACE2 LGALS9B TIPE3 TMBIM1 PLEKHA4 OCA2 GIMAP4 UGT2B7 FBP1 TNS1 MYH11 HOXC4
IL16 GTSE1 HPR ELANE PRRX2 GRN SNX9 MPZL1 SAA1 TNXB TGFBR2 ENPP6 FASLG FA2H APOL6 MYL12A COLGALT1 AHRR SLC27A3 KIF1C NAIP TSPAN8 GJA4 SLC6A20 TRAT1
CCN4 MYOT H3C15 C6 ACKR4 CTSK C3AR1 HPSE SCGB3A2 SOCS3 SVEP1 P2RX7 TNFSF13B TRAF3IP2 BIRC3 NFE2 APOBEC3F TGIF1 NWD1 ARRDC2 ALX4 NABP1 COL12A1 PLEKHA2 CSF2RA
TRABD2B F2R PRELP SLAMF7 CLEC12A FGG KMO ELF1 SLC37A2 LGSN CD300E GDF6 GPR143 SLC39A1 KRT19 XIRP2 DLX3 CKAP2L TBX19 PEAR1 VNN1 LATS2 IDO1 SH2D1B SLC5A5
CYFIP1 CISH REP15 FGF7 CMTM8 STX11 CD5L RRAS LAMC1 MLPH GNG12 MLKL CTSV CD86 CPA3 LILRA1 SIGLEC10 MS4A4E PLS3 SH2D1A SLC26A9 PLA2G7 TIPE2 ITGBL1 UGT2B10
AKR1B10 MX1 STAP1 SLFN12L TNFRSF14 ADAM28 PDE3B SEMA3C HP KIF19 HLA-DQB2 CD177 MRC2 STARD13 MTARC2 NLRP12 HBA2 PSG3 ARHGAP15 P2RY12 RBP7 TAL1 FBXO40 PRLR GJA1
EMILIN2 ARPC1B NRP2 PKD1L3 GZMH HGD RGMA BAIAP2L1 PYHIN1 ASPN PLCG2 ADCY7 H3C14 ENPP1 COLEC10 PKN3 RND3 TRPA1 AHSP MB RSPO2 RAET1L RARRES1 PDGFRL OLFML2B
PITX1 S100A8 CMTM6 SH3BP1 RERG DLX1 POPDC1 LTBP2 NLRC4 CPA4 UHRF1 SETBP1 SULT1C2 ANGPT1 ANTXR1 GIMAP5 KLF9 SLC24A5 SDCBP SLC43A1 HSH2D CASP4 FAM180A BATF MPZL2
PSG1 FCGR3B LAX1 GPR132 IFITM2 FLNC PDGFRB ARHGAP30 PCED1B SLC38A10 AGPAT2 HOXA10 TPST2 CES1 QRFPR VAMP8 ADAMTS1 GDF15 ZG16B CHST11 ADH1C E2F2 CHMP4C CD7 NOG
AKAP13 MCIDAS FBXO39 COL10A1 SLAMF8 SLC66A3 EMILIN1 CLCF1 CNDP1 CMPK2 H2AC4 SELL MMP2 TMSB4X RARB CD22 DHH MGST1 CD200R1 LRRC2 H1-3 TNFAIP6 CD247 FOXP1 DENND2D
GZMK PSG4 ACSL1 MSR1 STEAP1 FZD10 FGF5 CNR2 GPX1 ABCB5 GCH1 MPZ VWF ADAMTS15 GAPDHS TEK GPR55 NEIL3 APOBEC3B CTSW P2RY14 MBP TLR8 TRIM54 CCL21
SLC12A8 ULBP1 ZC3H12A SYNC ICAM4 THBS4 LMNA DDIT4L CD2 FOXL1 SULT1A3 TIMP2 TNFSF8 CLIC3 FRMD6 P2RX1 ARSJ DOK2 GPR20 MAGT1 NCF4 STK10 PKNOX2 MITF SLC5A9
FHL1 SIT1 DENND1C GP5 ART3 IGSF6 INHBA DUOX2 ACADL SLIT3 LYZ TEAD2 TPM2 LCT RGCC PRSS16 GPR84 NEXN SAA2 EYA4 KRT14 SSPN TLR5 GBGT1 ABCG2
DDR2 NOTCH3 CYP4F3 AVPR2 CERCAM JAK3 XAF1 XCL2 APOBEC3H GPX8 CES1P1 RELB GPRC5A PLAGL1 MYH9 GRAPL PMP22 DTHD1 LPCAT3 ADCY4 TSPAN12 IKZF3 CASQ2 NDC80 RAB38
CYB5A ISG20 LCP2 CD80 ANG ATL3 PPP1R3A GPR183 IFI35 PSG8 NOS3 ALDH3B1 ZFP36L1 SAPCD2 PDLIM4 HTRA4 CBR3 GATA4 INMT CD200R1L CD99 IFI44L CASP5 FBXL7 RASGRP4
GDF7 PXDN MUSK SERPINB8 PARP9 APOL2 SMAGP LEPR CLEC3A BATF2 NID2 MYL1 TMTC1 PHF11 MYL12B TRIM6 KLF4 CITED1 ARHGAP31 FBLN2 PF4 PILRB LPAR6 CCL19 SCARA5
CMTM3 COL1A2 DLGAP5 OR7A17 ASF1B CAMP STAT6 UGT2B28 FCER2 DPT C1QTNF1 LMO2 SGK3 LAYN HBEGF FAXDC2 GATM SIK1 MFAP4 ERP27 GPBAR1 MET CCL26 HNMT CHIT1
SLCO4C1 SIGLEC11 H3C2 SLC8B1 BIN2 LTB EVI2A RNASE6 CALCRL CD72 CXCR1 BLK OR7C1 SGMS2 STK17B VDR PGF OR7A10 WIPF1 PARP12 LCP1 IL10 RGS13 LAIR2 CEACAM6
TMC8 CXCR2 LXN RAB34 ARHGEF19 CARD6 DUOXA1 GBP5 PNPLA5 USP41P IL1R1 GFRA3 XCL1 WFIKKN2 PRKX CYTL1 UTRN TRAPPC3L STEAP1B RASAL3 NCMAP NLRP6 PAWR TMEM255A SCARF1
GNAI2 PALM2AKAP2 MBNL3 SRPX2 MYO1G PDGFD S100A4 TDO2 ITGB6 ALX1 CTSB SLC36A2 DEPDC7 OLFML3 SH2B3 OGN CYP19A1 ATP8B1 OMD TIMP3 SLC14A1 ITGA5 EVC NLRP3 OXGR1
AEN LYL1 IL34 ZBTB16 TFF3 NDE1 BCL2 CDH1 LILRA2 LOX CD300LG CSF1R VMO1 GRHL2 RHOU IFITM3 CD52 RAMP3 RBP1 IL27 VSIG4 SLC22A6 BCO1 MYOG XPNPEP2
FOXL2 RAD54L NFE2L3 CD244 PTPN14 AURKB SPARC FZD4 FXYD5 SLFN12 PDGFC FST HJURP ADORA3 ZFP57 MYF6 HSPA2 ENDOD1 CD226 VASN CFD LOXL1 LILRB1 TP63 FLNA
NKG7 L1TD1 GSTA3 EDNRA FABP4 HPGD IRAK3 UNC45B SLCO2B1 ADAMTSL3 KIF18B EVC2 ADRA1A IL33 EPHA1 SPRY4 VASH2 PRR5 NRIP2 PTGER1 HSPB1 APOB KCTD14 MFNG NECAP2
GBP3 LTBP4 MS4A14 CYTIP GZMB KIF14 SP100 CLEC4G ARHGEF10 AFAP1 ACSF2 THSD4 PDE5A PTGDR CXCL1 ACVRL1 CNN1 KCTD12 PLB1 MYCT1 GGT5 DHX58 TLN1 UGT3A1 PRDM16
GJA3 CMBL HSD11B1 LHX6 FREM3 NTN1 PMEL RAB27A QPCT SLC16A4 ALAS2 CD300C FOSL1 LACC1 G0S2 KL IL21R SAMD9L DAB2 TRPV4 ZC3H12D CASP1 IL36R FGF4 ITGB2
APOL1 PLSCR1 COL4A1 ADAMTSL1 BUB1 CLEC7A INHBB H2AC8 TTYH3 IER3 CDK2 ADRA2B SFTPC MICB LAMB1 CCL15 LAMA4 FZD2 HYAL2 PDGFB COL15A1 CLXN HOXB7 AIF1 KANK3
FOXF2 OVOL1 SCIMP NCF1 TLR6 ETS2 AKR1B15 CD4 PDIA4 SLFN13 CIITA KLF5 RBMS1 ALX3 TNFSF10 FCGR3A MOGAT2 IL2RB BST1 TMEM176B HK3 GIMAP6 CCL4 ALS2CL ASB5
PCOLCE EIF4EBP1 RORC FCER1G SHISA5 ACAN WAS CD209 FFAR2 OLFML1 CCDC116 CD28 LILRB2 GJB2 MMP25 CXCL6 IFI44 FJX1 PLXND1 RHOH ATP8B4 TCF7L1 DUSP6 FCRL2 AXL
TP53I11 NCF1B COL4A2 CMKLR1 SFRP4 CD48 TBX21 TBXA2R GRAP PIEZO1 PHLDB1 SPNS2 PLBD1 DOK3 NTN4 LAMC3 PGR IL2RG THBS2 TMEM204 ECM1 PDE1B CEACAM1 WNT9A ULBP3
TNFRSF11B SIX5 VAMP5 GATA2 ABI3 CEACAM3 CD37 POGLUT3 EPSTI1 H2AC7 FHL2 TP53 PRKCD OAS3 AR CLEC4E LRIG3 SLC31A2 TGFB1I1 RXFP1 IRF5 LILRA6 H2AC12 MGAM IL5RA
IL4R SYDE1 FOXC2 FRMD8P1 GLI1 CD69 DUOX1 SLC30A3 HLA-DOA RAPSN TNFRSF4 ABO BUB1B TINAGL1 HCAR1 FGF10 FTL SPN CDH19 AQP9 SLC11A1 ICAM1 FBN1 MMP14 ITGAL
UGT2B4 RFTN1 SELPLG PLP1 UGT2B11 ROBO4 MYO1D PABPC4L CFHR4 PRSS23 NHSL2 PRSS12 CHST14 HEMGN IRAG1 UCP2 SKA1 C1QTNF7 IGSF10 SDC1 WIPI1 SP140 TNFRSF10A H6PD OSR2
NHERF2 LCK FMO2 MSN LMOD2 ETS1 DPEP2 GFI1 ISYNA1 SLCO1A2 TMOD1 PTGFR MYOZ3 SHC4 RBMS2 SYNGR2 CSF1 PAMR1 GNA15 SULT1E1 CORO1A HIC1 LRG1 FAH FAM20A

Study: PMC8329233
